CSPG5
Homo sapiens, miEAA, miRTarBase mature

microRNAs (3):
- hsa-miR-26b-5p
- hsa-miR-3691-5p
- hsa-miR-92a-3p
